# amyotrophic lateral sclerosis type 12

Organism: Homo sapiens
Source: Rat Genome Database disease ontology annotations
Evidence codes: IAGP association of genotype and phenotype

An amyotrophic lateral sclerosis that has material basis in mutation in the OPTN gene on chromosome 10.

Genes annotated directly (1):
- OPTN (optineurin): IAGP from ClinVar; IAGP from OMIM; IAGP from ClinVar PMID:11834836; 26 more

Identifier: DOID:0060203
Synonyms: ALS12; amyotrophic lateral sclerosis 12; amyotrophic lateral sclerosis 12 with or without frontotemporal dementia
Parent terms: is a amyotrophic lateral sclerosis
